Gene set: tgm3
Organism: Homo sapiens
Source: Harmonizome dataset GeneRIF Biological Term Annotations
Set type: biological term
Association: gene-biological term associations from literature-supported statements describing functions of genes
Measurement: association by literature curation
transglutaminase 3. Transglutaminases are enzymes that catalyze the crosslinking of proteins by epsilon-gamma glutamyl lysine isopeptide bonds. While the primary structure of transglutaminases is not conserved, they all have the same amino acid sequence at their active sites and their activity is calcium-dependent. The protein encoded by this gene consists of two polypeptide chains activated from a single precursor protein by proteolysis. The encoded protein is involved the later stages of cell envelope formation in the epidermis and hair follicle. [provided by RefSeq, Jul 2008] (NCBI Entrez Gene Database, 7053)

Genes (2):
RGS22, TGM3
